# beta-1 adrenergic receptor binding (GO:0031697)

Organism: Mus musculus
Source: miEAA, GO Annotations indirect mature

microRNAs (4):
- mmu-miR-3074-2-3p
- mmu-miR-758-3p
- mmu-miR-9-5p
- mmu-miR-30e-5p
